# mrg15

Organism: Homo sapiens
Source: Harmonizome dataset GeneRIF Biological Term Annotations
Set type: biological term
Association: gene-biological term associations from literature-supported statements describing functions of genes
Measurement: association by literature curation

Genes (7):
MRFAP1, KDM5A, SIN3B, MORF4L1, SETD7, KAT6B, PALB2
